Organism: Homo sapiens
Source: SMPDB, Enrichment Map gene sets

Genes (16):
AKR1B1, ALDOA, ALDOB, FBP1, FCSK, GMDS, GMPPA, HK1, KHK, MPI, PFKFB1, PFKL, PMM1, SORD, TPI1, UXS1

Pathway: Fructose and Mannose Degradation
Identifier: SMP0087296
